Disease: visceral heterotaxy 13
Species: Rattus norvegicus
Database: Rat Genome Database disease ontology annotations
Description: A visceral heterotaxy that is characterized by heterotaxy and congenital heart disease and that has material basis in homozygous mutation in the DAND5 gene on chromosome 19p13.
Identifier: DOID:0051027
Synonyms: HTX13; Visceral Heterotaxy 13, Autosomal
Parent terms: is a autosomal recessive disease; is a Visceroatrial Heterotaxy, Autosomal Recessive
Evidence codes: ISO sequence orthology

Genes annotated directly (1):
- Dand5 (DAN domain BMP antagonist family member 5): ISO from OMIM; ISO from ClinVar PMID:25741868
